Organism: Homo sapiens
Source: Enrichr library Orphanet Augmented 2021
Set type: genes associated with a disease
Resource: http://www.orphadata.org/

Genes (103):
- CTSZ (cathepsin Z)
- NFKBIE (NFKB inhibitor epsilon)
- NOD2 (nucleotide binding oligomerization domain containing 2)
- SUN2 (Sad1 and UNC84 domain containing 2)
- EML3 (EMAP like 3)
- AC093162
- IKBKE (inhibitor of nuclear factor kappa B kinase subunit epsilon)
- ADGRE5 (adhesion G protein-coupled receptor E5)
- PARP12 (poly(ADP-ribose) polymerase family member 12)
- RNF166 (ring finger protein 166)
- JUNB (JunB proto-oncogene, AP-1 transcription factor subunit)
- RAB35 (RAB35, member RAS oncogene family)
- OGFR (opioid growth factor receptor)
- HELZ2 (helicase with zinc finger 2)
- WDR81 (WD repeat domain 81)
- TBC1D2B (TBC1 domain family member 2B)
- TRIM25 (tripartite motif containing 25)
- TEP1 (telomerase associated protein 1)
- TFEB (transcription factor EB)
- SBNO2 (strawberry notch homolog 2)
- TNIP1 (TNFAIP3 interacting protein 1)
- MMP25 (matrix metallopeptidase 25)
- NUDT18 (nudix hydrolase 18)
- NBEAL2 (neurobeachin like 2)
- MAN2B1 (mannosidase alpha class 2B member 1)
- SCO2 (synthesis of cytochrome C oxidase 2)
- NFKB2 (nuclear factor kappa B subunit 2)
- PLEKHO2 (pleckstrin homology domain containing O2)
- BCL3 (BCL3 transcription coactivator)
- PSMB10 (proteasome 20S subunit beta 10)
- C19orf38 (chromosome 19 open reading frame 38)
- PPM1M (protein phosphatase, Mg2+/Mn2+ dependent 1M)
- ADAM8 (ADAM metallopeptidase domain 8)
- TRIM21 (tripartite motif containing 21)
- ELF4 (E74 like ETS transcription factor 4)
- SIRT7 (sirtuin 7)
- ARHGEF1 (Rho guanine nucleotide exchange factor 1)
- EDEM1 (ER degradation enhancing alpha-mannosidase like protein 1)
- RHBDF2 (rhomboid 5 homolog 2)
- PIM3 (Pim-3 proto-oncogene, serine/threonine kinase)
- TRADD (TNFRSF1A associated via death domain)
- TYK2 (tyrosine kinase 2)
- GMIP (GEM interacting protein)
- NFKB1 (nuclear factor kappa B subunit 1)
- NADK (NAD kinase)
- IFI30 (IFI30 lysosomal thiol reductase)
- ADPGK (ADP dependent glucokinase)
- ARHGAP45 (Rho GTPase activating protein 45)
- IRF5 (interferon regulatory factor 5)
- POLG (DNA polymerase gamma, catalytic subunit)
- ARRDC2 (arrestin domain containing 2)
- HCG4P11 (HLA complex group 4 pseudogene 11)
- EHBP1L1 (EH domain binding protein 1 like 1)
- GRK2 (G protein-coupled receptor kinase 2)
- NCF1C (neutrophil cytosolic factor 1C (pseudogene))
- MCL1 (MCL1 apoptosis regulator, BCL2 family member)
- RELT (RELT TNF receptor)
- ELL (elongation factor for RNA polymerase II)
- RNF19B (ring finger protein 19B)
- IRF7 (interferon regulatory factor 7)
- TRAPPC14 (trafficking protein particle complex subunit 14)
- RELB (RELB proto-oncogene, NF-kB subunit)
- ARAP1 (ArfGAP with RhoGAP domain, ankyrin repeat and PH domain 1)
- TCIRG1 (T cell immune regulator 1, ATPase H+ transporting V0 subunit a3)
- TNIP2 (TNFAIP3 interacting protein 2)
- TYMP (thymidine phosphorylase)
- UNC93B1 (unc-93B1 regulator of TLR signaling)
- TMEM102 (transmembrane protein 102)
- RRM2B (ribonucleotide reductase regulatory TP53 inducible subunit M2B)
- ZC3H12A (zinc finger CCCH-type containing 12A)
- CSK (C-terminal Src kinase)
- GRN (granulin precursor)
- SHKBP1 (SH3KBP1 binding protein 1)
- ARID5A (AT-rich interaction domain 5A)
- CTDP1 (CTD phosphatase 1)
- ZDHHC18 (zDHHC palmitoyltransferase 18)
- STK10 (serine/threonine kinase 10)
- ARHGAP27 (Rho GTPase activating protein 27)
- GRB2 (growth factor receptor bound protein 2)
- CIMAP1B (ciliary microtubule associated protein 1B)
- RPS6KA4 (ribosomal protein S6 kinase A4)
- NCF2 (neutrophil cytosolic factor 2)
- TAP2 (transporter 2, ATP binding cassette subfamily B member)
- TTC7A (tetratricopeptide repeat domain 7A)
- DHX58 (DExH-box helicase 58)
- HPS6 (HPS6 biogenesis of lysosomal organelles complex 2 subunit 3)
- TEPSIN (TEPSIN adaptor related protein complex 4 accessory protein)
- NCF1B (neutrophil cytosolic factor 1B (pseudogene))
- PARP10 (poly(ADP-ribose) polymerase family member 10)
- KHNYN (KH and NYN domain containing)
- SIPA1 (signal-induced proliferation-associated 1)
- OSCAR (osteoclast associated Ig-like receptor)
- SLC8B1 (solute carrier family 8 member B1)
- EDEM2 (ER degradation enhancing alpha-mannosidase like protein 2)
- VASP (vasodilator stimulated phosphoprotein)
- ADCY7 (adenylate cyclase 7)
- AP5B1 (adaptor related protein complex 5 subunit beta 1)
- ZBTB7B (zinc finger and BTB domain containing 7B)
- TAP1 (transporter 1, ATP binding cassette subfamily B member)
- IL17RA (interleukin 17 receptor A)
- RNF31 (ring finger protein 31)
- MGAT1 (alpha-1,3-mannosyl-glycoprotein 2-beta-N-acetylglucosaminyltransferase)
- IL4R (interleukin 4 receptor)

Gene list: Mitochondrial neurogastrointestinal encephalomyopathy ORPHA:298
